cyanocobalamin reductase (cyanide-eliminating) (NADP+) activity
Homo sapiens, Gene Ontology annotations

Catalysis of the reaction: cob(I)alamin + hydrogen cyanide + NADP+ = cyanocob(III)alamin + H+ + NADPH.

Identifier: GO:0033787
Parent terms: is a oxidoreductase activity, acting on metal ions, NAD or NADP as acceptor
Aspect: molecular function
Evidence codes: EXP inferred from experiment; IBA biological aspect of ancestor; IDA direct assay; IEA electronic annotation; TAS traceable author statement

Genes annotated directly (1):
- MMACHC (metabolism of cobalamin associated C): enables, EXP PMID:18779575; IDA PMID:19700356; EXP PMID:21697092; EXP PMID:25809485; 3 more
